Organism: Saccharomyces cerevisiae S288C
Source: Alliance of Genome Resources disease annotations
Evidence codes: IEA electronic annotation

Associated genes (1):
- VPS13 (membrane morphogenesis protein VPS13): implicated via orthology, IEA based on VPS13A (Hsa)

Further genes annotated to more specific terms (47):
- ATG21 (Atg21p)
- PRE3 (proteasome core particle subunit beta 1)
- SSA4 (Hsp70 family chaperone SSA4)
- IKS1 (protein kinase IKS1)
- PDE2 (3',5'-cyclic-nucleotide phosphodiesterase PDE2)
- SAC6 (fimbrin)
- ATG18 (phosphoinositide binding protein ATG18)
- GLN1 (glutamate--ammonia ligase)
- SSA2 (Hsp70 family chaperone SSA2)
- BNA6 (nicotinate-nucleotide diphosphorylase (carboxylating))
- SSE1 (adenyl-nucleotide exchange factor SSE1)
- AKR1 (palmitoyltransferase AKR1)
- CYC1 (cytochrome c isoform 1)
- NPL3 (mRNA-binding protein NPL3)
- SSA1 (Hsp70 family ATPase SSA1)
- HST1 (histone deacetylase HST1)
- FZO1 (mitofusin)
- BNA1 (3-hydroxyanthranilate 3,4-dioxygenase)
- SIR2 (NAD-dependent histone deacetylase SIR2)
- SIN3 (transcriptional regulator SIN3)
- SIS1 (type II HSP40 co-chaperone SIS1)
- CTT1 (catalase T)
- BZZ1 (Bzz1p)
- GLO4 (hydroxyacylglutathione hydrolase GLO4)
- SNT1 (Snt1p)
- SSE2 (adenyl-nucleotide exchange factor SSE2)
- COX2 (cytochrome c oxidase subunit 2)
- GLR1 (glutathione-disulfide reductase GLR1)
- SKO1 (Sko1p)
- FRQ1 (frequenin)
- NHP10 (Nhp10p)
- SPT15 (TATA-binding protein)
- UGA1 (4-aminobutyrate transaminase)
- SNF1 (AMP-activated serine/threonine-protein kinase catalytic subunit SNF1)
- POR2 (putative porin POR2)
- CTA1 (catalase A)
- JHD2 (histone demethylase)
- AKR2 (putative palmitoyltransferase AKR2)
- HLJ1 (type I HSP40 co-chaperone HLJ1)
- SSA3 (Hsp70 family ATPase SSA3)
- GLO2 (hydroxyacylglutathione hydrolase GLO2)
- POR1 (porin POR1)
- CYC7 (cytochrome c isoform 2)
- FPR2 (peptidylprolyl isomerase family protein FPR2)
- GSH2 (glutathione synthase)
- RRS1 (ribosome biogenesis protein RRS1)
- HSF1 (stress-responsive transcription factor HSF1)

Disease: choreatic disease
A movement disease characterized by brief, semi-directed, irregular movements that not repetitive or rhythmic, but appear to flow from one muscle to the next.
Identifier: DOID:12859
Synonyms: BCH; benign hereditary chorea; benign hereditary choreas; BHC; Chorea; Chorea Disorder
Parent terms: is a movement disease; is a Dyskinesias
Child terms with annotated genes: neuroacanthocytosis (1); paroxysmal nonkinesigenic dyskinesia 1 (2); Huntington's disease (45)
